Cherubism
Homo sapiens, Orphanet rare diseases and associated genes

Cherubism is a rare, self-limiting, fibro-osseous, genetic disease of childhood and adolescence characterized by varying degrees of progressive bilateral enlargement of the mandible and/or maxilla, with clinical repercussions in severe cases.

Identifier: ORPHA:184
Parent terms: is a Primary bone dysplasia with disorganized development of skeletal components; is a Multiple congenital anomalies/dysmorphic syndrome without intellectual disability; is a Genetic multiple congenital anomalies/dysmorphic syndrome without intellectual disability; is a Autoinflammatory syndrome with immune deficiency; is a Rare hereditary autoinflammatory disease; is a Unclassified autoinflammatory syndrome; is a Rare disease with odontological manifestation; is a Unclassified autoinflammatory syndrome of childhood

Associated genes (1):
- SH3BP2 (SH3 domain binding protein 2): disease-causing germline mutation(s)
